Organism: Schizosaccharomyces pombe
Source: PomBase single-locus phenotype annotations

Genes whose perturbation gives this phenotype (1):
- aal1 (ncRNA): aal1delta (deletion, Other) PMID:39358553

Phenotype: increased cytosolic ribosome content
A cellular phenotype observed in the vegetative growth phase of the life cycle in which the total cytosolic ribosome content (monosomes + polysomes) in a cell is higher than normal.
Identifier: FYPO:0008325
Parent terms: is a altered level of macromolecular complex during vegetative growth
